DLD
Homo sapiens, miEAA, NPInter mature

microRNAs (142):
- hsa-miR-106b-3p
- hsa-miR-499a-3p
- hsa-miR-562
- hsa-miR-376a-5p
- hsa-miR-181c-3p
- hsa-miR-1972
- hsa-miR-181d-5p
- hsa-miR-767-3p
- hsa-miR-503-5p
- hsa-miR-335-3p
- hsa-miR-579-3p
- hsa-miR-93-3p
- hsa-miR-103a-2-5p
- hsa-miR-374a-3p
- hsa-miR-617
- hsa-miR-892c-3p
- hsa-miR-3164
- hsa-miR-545-3p
- hsa-miR-29c-3p
- hsa-miR-626
- hsa-miR-223-3p
- hsa-miR-2116-3p
- hsa-miR-379-3p
- hsa-miR-141-3p
- hsa-miR-1224-3p
- hsa-miR-4282
- hsa-miR-15b-5p
- hsa-miR-10b-3p
- hsa-miR-106a-3p
- hsa-miR-498-5p
- hsa-miR-548x-3p
- hsa-miR-3166
- hsa-miR-643
- hsa-miR-665
- hsa-miR-541-3p
- hsa-miR-20b-3p
- hsa-miR-502-3p
- hsa-miR-146b-3p
- hsa-miR-506-3p
- hsa-miR-24-1-5p
- hsa-miR-3149
- hsa-miR-132-3p
- hsa-miR-302a-3p
- hsa-miR-1265
- hsa-miR-3154
- hsa-miR-885-3p
- hsa-miR-181b-5p
- hsa-miR-578
- hsa-miR-503-3p
- hsa-miR-10a-3p
- hsa-miR-370-3p
- hsa-miR-17-3p
- hsa-miR-195-3p
- hsa-miR-1264
- hsa-miR-4262
- hsa-miR-409-3p
- hsa-miR-3074-3p
- hsa-miR-597-5p
- hsa-miR-802
- hsa-miR-331-3p
- hsa-miR-424-3p
- hsa-miR-1226-3p
- hsa-miR-192-3p
- hsa-miR-215-5p
- hsa-miR-3137
- hsa-miR-4676-3p
- hsa-miR-146a-3p
- hsa-miR-892a
- hsa-miR-7-2-3p
- hsa-miR-144-3p
- hsa-miR-7-1-3p
- hsa-miR-452-3p
- hsa-miR-22-3p
- hsa-miR-142-3p
- hsa-miR-206
- hsa-miR-425-3p
- hsa-miR-1909-3p
- hsa-miR-630
- hsa-miR-4275
- hsa-miR-640
- hsa-miR-500a-3p
- hsa-miR-513a-3p
- hsa-miR-587
- hsa-miR-9-3p
- hsa-miR-2053
- hsa-miR-664a-3p
- hsa-miR-501-3p
- hsa-miR-29b-2-5p
- hsa-miR-3130-3p
- hsa-miR-508-3p
- hsa-miR-605-5p
- hsa-miR-497-3p
- hsa-miR-653-5p
- hsa-miR-4256
- hsa-miR-339-3p
- hsa-miR-613
- hsa-miR-16-1-3p
- hsa-miR-129-2-3p
- hsa-miR-646
- hsa-miR-766-3p
- hsa-miR-592
- hsa-miR-3065-3p
- hsa-miR-361-3p
- hsa-miR-15b-3p
- hsa-miR-561-3p
- hsa-miR-4272
- hsa-miR-20a-3p
- hsa-miR-29a-3p
- hsa-miR-593-3p
- hsa-miR-136-3p
- hsa-miR-181a-3p
- hsa-miR-219a-5p
- hsa-miR-127-3p
- hsa-miR-1976
- hsa-miR-4328
- hsa-miR-375-3p
- hsa-miR-488-3p
- hsa-miR-1285-3p
- hsa-miR-1252-5p
- hsa-miR-4261
- hsa-miR-5590-3p
- hsa-miR-875-3p
- hsa-miR-33a-3p
- hsa-miR-543
- hsa-miR-424-5p
- hsa-miR-1301-3p
- hsa-miR-32-3p
- hsa-miR-494-3p
- hsa-miR-345-5p
- hsa-miR-548k
- hsa-miR-1-3p
- hsa-miR-4267
- hsa-miR-4307
- hsa-miR-590-3p
- hsa-miR-449b-3p
- hsa-miR-15a-3p
- hsa-miR-515-3p
- hsa-miR-519e-3p
- hsa-miR-3192-5p
- hsa-miR-612
- hsa-miR-124-3p
- hsa-miR-371a-3p
